Relations of Homo sapiens ASTN2 in curated interaction databases, through Pathway Commons

ASTN2 interacts with ALDH3B1 (BioGRID) [PMID 33961781]; CCT4 (IntAct/BioGRID) [PMID 28514442]; CCT6B (BioGRID) [PMID 26186194]; CHRM5 (IntAct/BioGRID) [PMID 28298427]; DYRK1A (IntAct) [PMID 35914814]; FBXL12 (BioGRID) [PMID 26124079]; HNRNPL (BioGRID) [PMID 28611215]; INSIG2 (BioGRID) [PMID 32322062]; RAD50 (BioGRID) [PMID 33961781].